Stk11ip
Mus musculus, miEAA, miRTarBase mature

microRNAs (6):
- mmu-miR-3089-5p
- mmu-miR-136-5p
- mmu-miR-7b-5p
- mmu-miR-5135
- mmu-miR-9-5p
- mmu-miR-1195
